NUP153 (nucleoporin 153)
Homo sapiens, TransmiR v3, ChIP-seq

Level 1: binding at a predicted promoter (2):
hsa-mir-12136, hsa-mir-4485
